Organism: Drosophila melanogaster
Source: Gene Ontology annotations
Aspect: biological process
Evidence codes: IMP mutant phenotype

Genes annotated directly (1):
- Cnb (Centrobin): involved in, IMP PMID:23354166

GO term: interphase microtubule organizing center assembly
The aggregation, arrangement and bonding together of a set of components, including gamma-tubulin and other proteins, to form an interphase microtubule organizing center.
Identifier: GO:0031024
Synonyms: interphase microtubule organising center biosynthesis; interphase microtubule organising center formation; interphase microtubule organizing centre assembly
Parent terms: is a cellular component assembly; is a microtubule organizing center organization
